HOXA1
Homo sapiens, Harmonizome dataset Pathway Commons Protein-Protein Interactions

homeobox A1. In vertebrates, the genes encoding the class of transcription factors called homeobox genes are found in clusters named A, B, C, and D on four separate chromosomes. Expression of these proteins is spatially and temporally regulated during embryonic development. This gene is part of the A cluster on chromosome 7 and encodes a DNA-binding transcription factor which may regulate gene expression, morphogenesis, and differentiation. The encoded protein may be involved in the placement of hindbrain segments in the proper location along the anterior-posterior axis during development. Two transcript variants encoding two different isoforms have been found for this gene, with only one of the isoforms containing the homeodomain region. [provided by RefSeq, Jul 2008] (NCBI Entrez Gene Database, 3198)

Link: http://www.ncbi.nlm.nih.gov/gene/3198
Set type: interacting protein
Association: protein-protein associations from low-throughput or high-throughput protein-protein interaction data
Measurement: association by data aggregation

Genes (54):
- ABHD17A (abhydrolase domain containing 17A, depalmitoylase)
- ADAMTSL4 (ADAMTS like 4)
- C1orf94 (chromosome 1 open reading frame 94)
- CHIC2 (cysteine rich hydrophobic domain 2)
- DUSP22 (dual specificity phosphatase 22)
- EFEMP2 (EGF-like fibulin extracellular matrix protein 2)
- FHL5 (four and a half LIM domains 5)
- GRN (granulin precursor)
- HNF4A (hepatocyte nuclear factor 4 alpha)
- HOXD3 (homeobox D3)
- HSFY2 (heat shock transcription factor Y-linked 2)
- IKZF2 (IKAROS family zinc finger 2)
- KDM1A (lysine demethylase 1A)
- KDM5B (lysine demethylase 5B)
- KRT81 (keratin 81)
- KRTAP26-1 (keratin associated protein 26-1)
- KRTAP3-2 (keratin associated protein 3-2)
- KRTAP4-12 (keratin associated protein 4-12)
- KRTAP5-9 (keratin associated protein 5-9)
- LGALS13 (galectin 13)
- LIMS1 (LIM zinc finger domain containing 1)
- LNX2 (ligand of numb-protein X 2)
- LPXN (leupaxin)
- MAX (MYC associated transcriptional regulator X)
- MDFI (MyoD family inhibitor)
- MGAT5B (alpha-1,6-mannosylglycoprotein 6-beta-N-acetylglucosaminyltransferase B)
- N4BP2L2 (NEDD4 binding protein 2 like 2)
- PBX1 (PBX homeobox 1)
- PCSK5 (proprotein convertase subtilisin/kexin type 5)
- PDCD6IP (programmed cell death 6 interacting protein)
- PDLIM7 (PDZ and LIM domain 7)
- PIK3R1 (phosphoinositide-3-kinase regulatory subunit 1)
- PITX2 (paired like homeodomain 2)
- PKNOX1 (PBX/knotted 1 homeobox 1)
- PLSCR1 (phospholipid scramblase 1)
- PLSCR4 (phospholipid scramblase 4)
- PRMT6 (protein arginine methyltransferase 6)
- PRNP (prion protein (Kanno blood group))
- PRRC2B (proline rich coiled-coil 2B)
- RAB33A (RAB33A, member RAS oncogene family)
- RBCK1 (RANBP2-type and C3HC4-type zinc finger containing 1)
- RBPMS (RNA binding protein, mRNA processing factor)
- RGS20 (regulator of G protein signaling 20)
- SAXO1 (stabilizer of axonemal microtubules 1)
- SMOC1 (SPARC related modular calcium binding 1)
- SUV39H1 (SUV39H1 histone lysine methyltransferase)
- TCF3 (transcription factor 3)
- TRAF2 (TNF receptor associated factor 2)
- TRAPPC6A (trafficking protein particle complex subunit 6A)
- TRIM23 (tripartite motif containing 23)
- TRIP6 (thyroid hormone receptor interactor 6)
- ZBTB16 (zinc finger and BTB domain containing 16)
- ZBTB32 (zinc finger and BTB domain containing 32)
- ZZZ3 (zinc finger ZZ-type containing 3)
